Set: fatty acid transmembrane transporter activity
Species: Homo sapiens
Database: Harmonizome dataset GO Molecular Function Annotations 2025
Link: http://amigo.geneontology.org/amigo/term/GO:0015245
Set type: molecular function
Association: gene-molecular function associations from curated gene annotations
Measurement: association by literature curation

Genes (16):
ABCD1, ABCD2, ABCD3, ABCD4, CD36, FABP4, FABP5, MFSD2A, SLC22A9, SLC27A1, SLC27A2, SLC27A4, SLC27A5, SLC27A6, SLC2A1, SLC43A3
